resistance to chemicals: decreased (trans-2-coumaric acid)
Saccharomyces cerevisiae S288C, Saccharomyces Genome Database phenotype annotations

Parent terms: is a resistance to chemicals: decreased

Genes whose perturbation gives this phenotype (2):
- BCK1 (mitogen-activated protein kinase kinase kinase BCK1): null, classical genetics PMID:18486603
- SLT2 (mitogen-activated serine/threonine-protein kinase SLT2): null, classical genetics PMID:18486603
